Oligozoospermia
Homo sapiens, Human Phenotype Ontology gene annotations

Reduced count of spermatozoa in the semen, defined as a sperm count below 20 million per milliliter semen.

Identifier: HP:0000798
Synonyms: Low sperm count; Oligospermia
Parent terms: is a Abnormal spermatogenesis
Child terms with annotated genes: Cryptozoospermia (6); Severe oligozoospermia (1)

Genes with this phenotype in their diseases (61):
- USP9Y (ubiquitin specific peptidase 9 Y-linked): Chromosome Y microdeletion syndrome (ORPHA:1646, frequent)
- CCIN (calicin): spermatogenic failure 91 (OMIM:620838, 1/4)
- CATSPER2 (cation channel sperm associated 2): spermatogenic failure 7 (OMIM:612997, 2/2)
- LHCGR (luteinizing hormone/choriogonadotropin receptor): Familial peripheral male-limited precocious puberty (ORPHA:3000, occasional)
- DNAH12 (dynein axonemal heavy chain 12): spermatogenic failure 100 (OMIM:621209, 3/11)
- CFAP61 (cilia and flagella associated protein 61): spermatogenic failure 84 (OMIM:620409, 10/11)
- DAZ1 (deleted in azoospermia 1): Chromosome Y microdeletion syndrome (ORPHA:1646, frequent)
- DZIP1 (DAZ interacting zinc finger protein 1): spermatogenic failure 47 (OMIM:619102, 2/2)
- DNAH10 (dynein axonemal heavy chain 10): spermatogenic failure 56 (OMIM:619515, 3/5)
- DNHD1 (dynein heavy chain domain 1): spermatogenic failure 65 (OMIM:619712, 3/8)
- PDE11A (phosphodiesterase 11A): Carney complex (ORPHA:1359, occasional)
- CATIP (ciliogenesis associated TTC17 interacting protein): spermatogenic failure 54 (OMIM:619379, 3/4)
- CFTR (CF transmembrane conductance regulator): Congenital bilateral absence of vas deferens (ORPHA:48, occasional)
- KLHL10 (kelch like family member 10): spermatogenic failure 11 (OMIM:615081, 7/7)
- FSHB (follicle stimulating hormone subunit beta): Isolated follicle stimulating hormone deficiency (ORPHA:52901, frequent)
- SUN5 (Sad1 and UNC84 domain containing 5): Male infertility due to acephalic spermatozoa (ORPHA:529970, frequent)
- ANTXR1 (ANTXR cell adhesion molecule 1): GAPO syndrome (ORPHA:2067, occasional)
- CFAP54 (cilia and flagella associated protein 54): spermatogenic failure 98 (OMIM:621124, 3/3)
- PRKAR1A (protein kinase cAMP-dependent type I regulatory subunit alpha): Carney complex (ORPHA:1359, occasional)
- DAZ4 (deleted in azoospermia 4): Chromosome Y microdeletion syndrome (ORPHA:1646, frequent)
- SEPTIN12 (septin 12): spermatogenic failure 10 (OMIM:614822, 1/2)
- POC1A (POC1 centriolar protein A): short stature-onychodysplasia-facial dysmorphism-hypotrichosis syndrome (OMIM:614813)
- NR3C1 (nuclear receptor subfamily 3 group C member 1): Generalized glucocorticoid resistance syndrome (ORPHA:786, occasional)
- CFAP91 (cilia and flagella associated protein 91): spermatogenic failure 51 (OMIM:619177, 3/6)
- CEP19 (centrosomal protein 19): obesity due to CEP19 deficiency (OMIM:615703, 6/6)
- DAZ3 (deleted in azoospermia 3): Chromosome Y microdeletion syndrome (ORPHA:1646, frequent)
- BLM (BLM RecQ like helicase): Bloom syndrome (ORPHA:125, occasional)
- CFAP20 (cilia and flagella associated protein 20): retinitis pigmentosa 107 (OMIM:621587, 1/3)
- ARMC2 (armadillo repeat containing 2): spermatogenic failure 38 (OMIM:618433)
- CFAP47 (cilia and flagella associated protein 47): spermatogenic failure, X-linked, 3 (OMIM:301059, 4/4)
- DDX3Y (DEAD-box helicase 3 Y-linked): Chromosome Y microdeletion syndrome (ORPHA:1646, frequent)
- FKBP6 (FKBP prolyl isomerase family member 6 (inactive)): spermatogenic failure 77 (OMIM:620103, 5/6)
- SYCP2 (synaptonemal complex protein 2): spermatogenic failure 1 (OMIM:258150, 4/4)
- TSPY1 (testis specific protein Y-linked 1): Chromosome Y microdeletion syndrome (ORPHA:1646, frequent)
- DNAH17 (dynein axonemal heavy chain 17): spermatogenic failure 39 (OMIM:618643)
- POR (cytochrome p450 oxidoreductase): Congenital adrenal hyperplasia due to cytochrome P450 oxidoreductase deficiency (ORPHA:95699, frequent)
- ALMS1 (ALMS1 centrosome and basal body associated protein): Alström syndrome (ORPHA:64, occasional)
- DAZ2 (deleted in azoospermia 2): Chromosome Y microdeletion syndrome (ORPHA:1646, frequent)
- CNBP (CCHC-type zinc finger nucleic acid binding protein): myotonic dystrophy type 2 (OMIM:602668)
- CCDC34 (coiled-coil domain containing 34): spermatogenic failure 76 (OMIM:620084, 2/2)
- DRC1 (dynein regulatory complex subunit 1): spermatogenic failure 80 (OMIM:620222, 2/2)
- CFAP65 (cilia and flagella associated protein 65): spermatogenic failure 40 (OMIM:618664, 3/3)
- FBXO43 (F-box protein 43): spermatogenic failure 64 (OMIM:619696, 2/2)
- CATSPER1 (cation channel sperm associated 1): spermatogenic failure 7 (OMIM:612997, 2/2)
- NR0B1 (nuclear receptor subfamily 0 group B member 1): X-linked adrenal hypoplasia congenita (OMIM:300200, 3/3); X-linked adrenal hypoplasia congenita (ORPHA:95702, frequent)
- RBMY1A1 (RNA binding motif protein Y-linked family 1 member A1): Chromosome Y microdeletion syndrome (ORPHA:1646, frequent)
- TEKT3 (tektin 3): spermatogenic failure 81 (OMIM:620277, 2/2)
- RPL10L (ribosomal protein L10 like): spermatogenic failure 63 (OMIM:619689, 2/2)
- STRC (stereocilin): spermatogenic failure 7 (OMIM:612997, 2/2)
- ADGRG2 (adhesion G protein-coupled receptor G2): Congenital bilateral absence of vas deferens (ORPHA:48, occasional)
- IFT74 (intraflagellar transport 74): spermatogenic failure 58 (OMIM:619585, 1/2)
- KCNU1 (potassium calcium-activated channel subfamily U member 1): spermatogenic failure 79 (OMIM:620196, 1/1)
- CFAP70 (cilia and flagella associated protein 70): spermatogenic failure 41 (OMIM:618670, 1/1)
- CYLC1 (cylicin 1): X-linked spermatogenic failure 8 (OMIM:301119, 2/2)
- BRWD1 (bromodomain and WD repeat domain containing 1): ciliary dyskinesia, primary, 51 (OMIM:620438, 2/3)
- MSH4 (mutS homolog 4): spermatogenic failure 2 (OMIM:108420)
- NR5A1 (nuclear receptor subfamily 5 group A member 1): spermatogenic failure 8 (OMIM:613957)
- PMFBP1 (polyamine modulated factor 1 binding protein 1): Male infertility due to acephalic spermatozoa (ORPHA:529970, frequent)
- STK33 (serine/threonine kinase 33): spermatogenic failure 93 (OMIM:620849, 1/4)
- M1AP (meiosis 1 associated protein): spermatogenic failure 48 (OMIM:619108, 1/1)
- PDHA2 (pyruvate dehydrogenase E1 subunit alpha 2): spermatogenic failure 70 (OMIM:619828, 1/3)

Genes in whose patients this phenotype was looked for and not seen (4):
- AK9 (adenylate kinase 9): spermatogenic failure 89 (OMIM:620705, 0/5)
- ARMC12 (armadillo repeat containing 12): spermatogenic failure 90 (OMIM:620744, 0/3)
- CCDC146 (coiled-coil domain containing 146): spermatogenic failure 94 (OMIM:620850, 0/2)
- LRRC23 (leucine rich repeat containing 23): spermatogenic failure 92 (OMIM:620848, 0/3)

Further genes annotated to more specific terms (4):
- MEIOB (meiosis specific with OB-fold)
- NUP210L (nucleoporin 210 like)
- TDRD9 (tudor domain containing 9)
- TEX15 (testis expressed 15, meiosis and synapsis associated)
